microRNA set: TNFRSF10A
Species: Homo sapiens
Database: miEAA, miRTarBase mature

microRNAs (44):
- hsa-miR-106b-5p
- hsa-miR-1238-5p
- hsa-miR-1262
- hsa-miR-1270
- hsa-miR-1271-5p
- hsa-miR-142-5p
- hsa-miR-155-5p
- hsa-miR-16-5p
- hsa-miR-182-5p
- hsa-miR-183-5p
- hsa-miR-186-5p
- hsa-miR-25-5p
- hsa-miR-3064-3p
- hsa-miR-3133
- hsa-miR-3152-5p
- hsa-miR-3174
- hsa-miR-340-5p
- hsa-miR-34a-5p
- hsa-miR-4252
- hsa-miR-4297
- hsa-miR-4327
- hsa-miR-4481
- hsa-miR-4524a-3p
- hsa-miR-455-3p
- hsa-miR-4683
- hsa-miR-4695-5p
- hsa-miR-4701-3p
- hsa-miR-4715-3p
- hsa-miR-4745-5p
- hsa-miR-4758-5p
- hsa-miR-4774-3p
- hsa-miR-483-3p
- hsa-miR-5002-5p
- hsa-miR-5581-5p
- hsa-miR-5590-3p
- hsa-miR-583
- hsa-miR-620
- hsa-miR-6499-3p
- hsa-miR-6501-5p
- hsa-miR-6516-5p
- hsa-miR-665
- hsa-miR-6736-5p
- hsa-miR-6840-3p
- hsa-miR-96-5p
